Organism: Homo sapiens
Source: Enrichr library DisGeNET
Set type: genes associated with a disease
Resource: https://www.disgenet.org

Genes (12):
- CIITA (class II major histocompatibility complex transactivator)
- COL13A1 (collagen type XIII alpha 1 chain)
- COL6A1 (collagen type VI alpha 1 chain)
- COL6A2 (collagen type VI alpha 2 chain)
- COL6A3 (collagen type VI alpha 3 chain)
- FCN3 (ficolin 3)
- LAMA2 (laminin subunit alpha 2)
- PNP (purine nucleoside phosphorylase)
- PRKDC (protein kinase, DNA-activated, catalytic subunit)
- RFX5 (regulatory factor X5)
- RFXANK (regulatory factor X associated ankyrin containing protein)
- RFXAP (regulatory factor X associated protein)

Gene list: Recurrent chest infections
